gastric carcinoma
Homo sapiens, GenCC gene-disease validity submissions

Identifier: MONDO:0004950

Genes (1):
- ATM (ATM serine/threonine kinase): limited (autosomal dominant, Ambry Genetics)
